Organism: Canis lupus familiaris
Source: Gene Ontology annotations
Aspect: molecular function
Evidence codes: IBA biological aspect of ancestor; IEA electronic annotation

Genes annotated directly (2):
- IL18RAP: enables, IBA; IEA
- IL18R1: enables, IBA; IEA

GO term: interleukin-18 receptor activity
Combining with interleukin-18 and transmitting the signal from one side of the membrane to the other to initiate a change in cell activity.
Identifier: GO:0042008
Synonyms: IL-18 receptor activity; IL-18R
Parent terms: is a cytokine receptor activity
